GOBP_RESPIRATORY_SYSTEM_DEVELOPMENT
Homo sapiens, MSigDB 2026.2.Hs, GO biological process

respiratory system development

Exact source: GO:0060541

Members (84):
PDPN, TNF, FGF7, BLOC1S6, FBN1, CHD7, SREBF1, ANO1, BASP1, SRSF6, STRA6, DNAAF1, MME, GRHL2, TBX2, ZIC3, GLI2, COL3A1, NPHP3, SOX11, WNT7B, PHF14, PROX1, BAG6, SIX4,
FGFR2, PHOX2B, NFIB, SFTPD, VEGFA, ASCL1, DISP1, PKDCC, PHEX, SMCHD1, WNT11, NKX2-1, MSC, HMGCS2, TCF21, SHH, CCDC40, CEBPA, FGF10, CCDC39, CLCN2, WT1, CDC42, RCN3, SKI,
BMP2, IL13, CTSH, BMP4, LTA4H, TGFB3, PDGFA, TP73, ATP7A, CLDN18, ALDH1A3, RBP4, SIX1, CRISPLD2, CELSR1, MSX1, SLC23A1, FOXJ1, ERRFI1, GLI3, LOXL3, CTSZ, PKD1, ABCA3, ITGA3,
SPEF2, YWHAZ, CHI3L1, ASS1, EPAS1, FOXF1, BMPR2, IGFBP5, WFDC2
